presynaptic active zone organization
Homo sapiens, Gene Ontology annotations

A process that results in the assembly, arrangement of constituent parts, or disassembly of a presynaptic active zone.

Identifier: GO:1990709
Synonyms: presynaptic active zone organisation
Parent terms: is a cellular component organization; part of synapse organization
Child terms with annotated genes: maintenance of presynaptic active zone structure (7); presynaptic active zone assembly (3)
Aspect: biological process
Evidence codes: IDA direct assay

Genes annotated directly (1):
- CAST (calpastatin): involved in, IDA PMID:27626661

Further genes annotated to more specific terms (8):
PCLO BSN RIMS1 ERC2 RIMS3 ERC1 RIMS2 PCDH17
